Organism: Canis lupus familiaris
Source: Gene Ontology annotations
Aspect: molecular function
Evidence codes: IEA electronic annotation

Genes annotated directly: enables, IEA (5):
BRIP1 DHX36 DHX9 HLTF PIF1

GO term: G-quadruplex unwinding activity
Unwinding G-quadruplex structures in nucleic acids. A G-quadruplex is a specialized structure formed in DNA/RNA when sequences rich in guanine (G) assemble into a unique four-stranded arrangement.
Identifier: GO:0160225
Synonyms: G-quadruplex resolving activity; G4 unwinding activity
Parent terms: is a catalytic activity, acting on a nucleic acid
